N-acetylglucosamine-6-sulfatase activity
Danio rerio, Gene Ontology annotations

Catalysis of the hydrolysis of the 6-sulfate group of the N-acetyl-D-glucosamine 6-sulfate units of heparan sulfate and keratan sulfate.

Identifier: GO:0008449
Synonyms: N-acetylglucosamine-6-sulphatase activity
Parent terms: is a sulfuric ester hydrolase activity
Aspect: molecular function
Evidence codes: IBA biological aspect of ancestor; IEA electronic annotation

Genes annotated directly (3):
- gnsb (glucosamine (N-acetyl)-6-sulfatase (Sanfilippo disease IIID), b): enables, IEA; IBA
- sulf2a (sulfatase 2a): enables, IBA; IEA
- sulf2b (sulfatase 2b): enables, IEA
